Organism: Homo sapiens
Source: Enrichr library Virus-Host PPI P-HIPSTer 2020
Set type: human proteins that interact, or are predicted to interact, with a virus or viral protein
Resource: http://phipster.org/

Genes (27):
- ARHGEF4 (Rho guanine nucleotide exchange factor 4)
- ATM (ATM serine/threonine kinase)
- BRCA1 (BRCA1 DNA repair associated)
- DPPA5 (developmental pluripotency associated 5)
- EGFR (epidermal growth factor receptor)
- ELAVL1 (ELAV like RNA binding protein 1)
- ESR1 (estrogen receptor 1)
- EZR (ezrin)
- FN1 (fibronectin 1)
- GRB2 (growth factor receptor bound protein 2)
- HNRNPK (heterogeneous nuclear ribonucleoprotein K)
- ITGA4 (integrin subunit alpha 4)
- MSN (moesin)
- PCBP1 (poly(rC) binding protein 1)
- PCBP2 (poly(rC) binding protein 2)
- RAD23B (RAD23 nucleotide excision repair protein B)
- SMAD3 (SMAD family member 3)
- SQSTM1 (sequestosome 1)
- SRC (SRC proto-oncogene, non-receptor tyrosine kinase)
- STAT1 (signal transducer and activator of transcription 1)
- STAT3 (signal transducer and activator of transcription 3)
- SUMO1 (small ubiquitin like modifier 1)
- SUMO2 (small ubiquitin like modifier 2)
- UBC (ubiquitin C)
- UBD (ubiquitin like modifier D)
- VARS1 (valyl-tRNA synthetase 1)
- VCAM1 (vascular cell adhesion molecule 1)

Set: Human papillomavirus 121 transforming protein E7 (gene: E7)
